Organism: Danio rerio
Source: Alliance of Genome Resources disease annotations
Evidence codes: IEA electronic annotation

Associated genes (1):
- snrpe (small nuclear ribonucleoprotein polypeptide E): implicated via orthology, IEA based on SNRPE (Hsa)

Disease: hypotrichosis 11
A hypotrichosis that has material basis in a autosomal dominant mutation of the SNRPE gene on chromosome 1q32.1.
Identifier: DOID:0110708
Synonyms: HYPT11; SNRPE-RELATED DISORDER
Parent terms: is a autosomal dominant disease; is a hypotrichosis
